GO term: positive regulation of synaptic vesicle exocytosis
Species: Macaca mulatta
Database: Gene Ontology annotations
Description: Any process that activates or increases the frequency, rate or extent of synaptic vesicle exocytosis.
Identifier: GO:2000302
Parent terms: is a positive regulation of neurotransmitter secretion; is a positive regulation of regulated secretory pathway; is a regulation of synaptic vesicle exocytosis
Regulates: positively regulates synaptic vesicle exocytosis
Child terms with annotated genes: positive regulation of calcium ion-dependent exocytosis of neurotransmitter (1)
Aspect: biological process
Evidence codes: IEA electronic annotation

Genes annotated directly (1):
- NLGN1 (neuroligin 1): involved in, IEA

Further genes annotated to more specific terms (1):
SYT1
